Organism: Homo sapiens
Source: Harmonizome dataset DisGeNET Gene-Disease Associations
Set type: disease
Association: gene-disease associations curated from genetic association studies
Measurement: genetic association by data aggregation from genome-wide association and other genetic association studies

Genes (9):
AURKC BAZ1B CLIP2 ELN GTF2I GTF2IRD1 LIMK1 RFC2 TBL2

Gene set: Functional Abnormality Of Male Internal Genitalia
Link: https://www.disgenet.org/browser/0/1/0/C4025898
